Organism: Homo sapiens
Source: Human Phenotype Ontology gene annotations

Genes with this phenotype in their diseases (1):
- MB (myoglobin): myopathy, sarcoplasmic body (OMIM:620286, 21/24)

Phenotype: Sarcoplasmic bodies
Rounded or oval structures that appeared brown on hematoxylin and eosin and red on the modified Gomori trichrome stain.
Identifier: HP:0034722
Parent terms: is a Muscle fiber inclusion bodies
